Sorafenib tosylate
Homo sapiens, DSigDB

Evidence: approved drug, PubChem bioassay activity

Targets (42):
- MDM2 (MDM2 proto-oncogene)
- ADAM17 (ADAM metallopeptidase domain 17)
- PAX8 (paired box 8): AC50_uM 5.3 uM
- MC4R (melanocortin 4 receptor): IC50 4.48 uM
- CHRM4 (cholinergic receptor muscarinic 4)
- KIT (KIT proto-oncogene, receptor tyrosine kinase)
- IL1B (interleukin 1 beta)
- MDM4 (MDM4 regulator of p53)
- TP53 (tumor protein p53): Potency 5.9557 uM; Ratio Potency (uM) 6.49283 uM
- GMNN (geminin DNA replication inhibitor): Potency 16.3601 uM
- TNFRSF10B (TNF receptor superfamily member 10b)
- PDGFRB (platelet derived growth factor receptor beta)
- NR2E3 (nuclear receptor subfamily 2 group E member 3)
- FLT3 (fms related receptor tyrosine kinase 3)
- AR (androgen receptor): Potency 8.4852 uM; Potency 9.4392 uM
- ATXN2 (ataxin 2): Potency 15.8489 uM
- NCOA2 (nuclear receptor coactivator 2)
- BRAF (B-Raf proto-oncogene, serine/threonine kinase)
- CYP19A1 (cytochrome P450 family 19 subfamily A member 1): Potency 11.8832 uM
- HCRTR1 (hypocretin receptor 1)
- DRD3 (dopamine receptor D3)
- NR2F2 (nuclear receptor subfamily 2 group F member 2)
- FLT1 (fms related receptor tyrosine kinase 1)
- TAAR1 (trace amine associated receptor 1)
- NR5A1 (nuclear receptor subfamily 5 group A member 1)
- RET (ret proto-oncogene)
- CHRM5 (cholinergic receptor muscarinic 5)
- TDP1 (tyrosyl-DNA phosphodiesterase 1): Potency 11.8856 uM; Potency 14.9631 uM; Potency 20.5962 uM; Potency 23.1093 uM
- FLT4 (fms related receptor tyrosine kinase 4)
- UCHL5 (ubiquitin C-terminal hydrolase L5)
- NTSR1 (neurotensin receptor 1): EC50_Mean 14.6 uM
- NFE2L2 (NFE2 like bZIP transcription factor 2): Potency 25.929 uM
- KDR (kinase insert domain receptor): IC50 0.0125 uM
- BRCA1 (BRCA1 DNA repair associated)
- PRNP (prion protein (Kanno blood group))
- ADAM10 (ADAM metallopeptidase domain 10)
- PPARG (peroxisome proliferator activated receptor gamma): Potency 10.5901 uM
- NR5A2 (nuclear receptor subfamily 5 group A member 2)
- BARD1 (BRCA1 associated RING domain 1)
- ESR1 (estrogen receptor 1): Potency 6.007 uM; Ratio Potency (uM) 6.24205 uM
- CFTR (CF transmembrane conductance regulator)
- RAF1 (Raf-1 proto-oncogene, serine/threonine kinase)
